Transcription factor: KLF12 (KLF transcription factor 12)
Species: Homo sapiens
Database: ChEA3 tissue library, upper GI
Content: genes co-expressed with the factor in samples of this tissue

Co-expressed genes (300):
EFCAB13, RP11-40B20.1, RP11-255B23.1, LATS1, AC019097.7, AC140076.1, NOX3, RP11-318A15.7, BEND5, CAMK2G, RPS15AP10, RP11-15E18.5, RP11-314A20.1, PCDHB19P, EEF1GP2, DCAF5, CTD-2312P21.1, NSG2, AC009133.22, C5orf22, DDR2, SETP12, DNM1L, SUPT7L, B3GLCT,
VCAN, L3MBTL3, IL1RAPL1, RP5-828K20.1, RPL14P1, NEDD4L, SLC5A3, ABCA5, CD70, EEF1A1P14, NID1, FAT4, DDX17, WDR88, STARD9, SNX13, NISCH, ZEB2, DCAF7, RP11-686D22.7, CCND2, ZNF790, FNIP1, FREM2, CCDC38,
FBN1, SLC9A7P1, SHLD2P2, RP11-648L3.1, ADGRL2, RIMBP3C, LIFR, LRP6, VWA2, SHOC1, ADGRG2, PTCH2, HMGB1P5, SAMM50P1, FUBP1, PANK3, TNNI1, PDIK1L, RP11-366M4.2, ABI3BP, SVEP1, FBN2, COL14A1, PTGER2, LRP1B,
PDE5A, OLFM3, SETBP1, RP11-575G13.2, ZBED6, PCDH20, OGT, PRORP, BCL7A, CFHR1, PDCD2, PI15, CTB-78O21.1, SPCS3, AC007906.1, COG6, EDEM3, SSR1, MIB1, CCNT2, RP1-217P22.2, GPAA1P2, TSC1, BARX1, UBQLN3,
ZNF182, DGKB, DST, TEX47, EDNRA, TAS2R20, VASH2, PDGFRA, FMNL2, SACS, H3P4, ZZZ3, RP11-264F23.1, KMT2C, USP25, USP34, C20orf144, FAT3, FAM161B, HP1BP3, EPM2AIP1, RNGTT, PLCG2, RP1-37M3.8, TEDDM1,
SMCHD1, TBPL2, EXOC3L4, SESN3, NID2, VPS13B, TAS2R3, MTRNR2L6, MED28, FZD2, BLTP1, ASH1L, RP11-136F16.2, VAMP1, TAS2R31, BCL2, RIMS2, NDUFAF8, TAS2R19, ZNF354B, WDFY3, CDH11, DOCK7, HBA2, IFNK,
MRTFB, USP17L7, RELN, ITGA8, NRK, FNDC3B, P2RX6, EDA, RASSF2, AC006994.1, RP11-677M14.6, NRDE2, ATM, TAF4B, SLC4A4, CTD-3214H19.4, C6orf52, MTRNR2L11, PBX1, MGA, ARFGEF1, GNB4, LAMA4, RP11-531F16.3, ITGA4,
HNRNPH1, ECM2, SYNE1, COL6A6, NKTR, ERBIN, RP1-130G2.1, ZNF124, USP17L22, PPIP5K2, SPESP1, COL5A2, TLK1, RP11-521A24.1, FAM74A4, KCTD12, MTRNR2L8, AP1AR, TIAM2, TPM3P6, MACF1, ANXA6, ZBTB38, COL12A1, GPATCH2L,
SOS2, VSTM4, DPY19L1P1, CYBRD1, AP004289.2, RP11-712B9.6, ZSCAN26, PDCD11, GOPC, PALD1, NBPF9, PKDCC, VWA8, SV2A, MKLN1, AC008072.1, ATP2B4, PSIP1, FERMT2, LRRC70, MXRA5, RP11-144O23.8, FBN3, H1-3, COL3A1,
SPRED1, COG3, MANEA, TIMP3, TGFBR3, PTK2, AC073850.6, ZKSCAN4, N4BP2, PIK3C2A, RP11-311B14.1, C3orf70, PDE3A, CDC42BPA, TRIM2, GJC1, ALB, HFM1, CDK6, SEC23A, CDK17, RP3-370M22.8, CCT6A2P, BIRC6, PCDHGA4,
AFG2A, RPL23AP33, LOXL2, PHF3, PHETA1, RPL34P18, PPP1R12B, DENND4C, EGR2, MISFA, CMTR1, PIGC, FNDC3A, STING1, LRRC40, PELI2, BMP1, FGA, ABCC4, RP11-797J4.1, KANSL1L, ZNF830, SPON1, MAP4K3, RBM15,
ALDH1L2, FAT1, MED22, ARHGAP5, HINT1P2, GAB1, NOTCH2, MANF, SEMA6A, INO80D, PCDHGB4, ANTXR1, RPS7P11, APOB, NHLRC2, TOP2B, H3C13, NANOGP5, COL15A1, UPRT, RNF34, CHD9, CKMT2, PEG10, RBM12
